egg coat
Gallus gallus, Gene Ontology annotations

A specialized extracellular matrix that surrounds the plasma membrane of the ovum of animals. The egg coat provides structural support and can play an essential role in oogenesis, fertilization and early development.

Identifier: GO:0035805
Parent terms: is a specialized extracellular matrix
Aspect: cellular component
Evidence codes: IBA biological aspect of ancestor; IEA electronic annotation

Genes annotated directly (1):
- ZP3 (zona pellucida sperm-binding protein 3): is active in, IBA

Genes annotated directly: is active in, IBA | located in, IEA (4):
- ZP1 (zona pellucida glycoprotein 1)
- ZP3L2 (zona pellucida sperm-binding protein 3-like)
- A0A8V0ZJ05
- ZP2 (zona pellucida glycoprotein 2)
